HEYA8
Homo sapiens, Harmonizome dataset CCLE Cell Line Gene CNV Profiles

cell line derived from ovary (Cancer Cell Line Encyclopedia)

Set type: cell line
Association: gene-cell line associations by copy number variation of gene across cell lines
Measurement: copy number variation by microarray

High copy number (12):
SLC8A2, ADGRE3, PRKN, VHL, PTEN, EXD3, CELA3B, SMYD3, ADAMTS14, CPXCR1, TARP, MYB

Low copy number (639):
PI4KA, DNAJC10, FRZB, MIR4437, NEUROD1, NUP35, ITPRID2, NUP50, NCKAP1, NF2, ZNF804A, FAM74A4, PPP1R1C, MRGPRX2, CACHD1, XG, ITGA4, DUSP19, CERKL, MYO18A, LOC729737, DISP1, LPA, PDE1A, BET1,
GNG11, TFPI2, MIR4652, MIR489, MIR653, HEPACAM2, CASD1, SGCE, PEG10, COL1A2, FZD1, CYP51A1, MAT1A, GNGT1, GATAD1, RBM48, PEX1, MGC16142, SAMD9, SAMD9L, VPS50, FAM133B, LRRD1, DPY19L2P4, MTERF1,
HGF, GNAT3, ASNS, MGC72080, KRIT1, PDK4, PON2, ASB4, SRI, STEAP4, TEX47, CALCR, GNAI1, CLDN12, STEAP1, AKAP9, ANKIB1, RNY4, DLX5, SDHAF3, DLX6-AS1, DLX6, MIR591, SEM1, SLC25A40,
DBF4, PON3, TMEM225B, ZSCAN25, ZNF655, ZNF394, ZKSCAN5, ZBED8L, CDK6, GRM3, TMEM243, PON1, TP53TG1, ABCB4, TMEM130, MIR3609, CROT, STEAP2, MID1, ARPC1B, BUD31, PTCD1, PDAP1, TAC1, SEMA3C,
MYH16, PPP1R9A, LOC100506136, CD36, SMURF1, NPTX2, ATP5MF, CYP3A5, CYP3A7, CYP3A7-CYP3A51P, KPNA7, ZNF789, ELAPOR2, DMTF1, CFAP69, OCM2, CPSF4, ATP5MF-PTCD1, BRI3, BHLHA15, LOC728554, ABCB1, ARPC1A, GTPBP10, MAGI2-AS2,
MKRN1, KDM7A-DT, BAIAP2L1, TECPR1, SLC25A13, KDM7A, RUNDC3B, TRIM4, GJC3, OR2AE1, TRRAP, TMEM60, PHTF2, CDK17, SLC37A3, RPL13AP17, ZSCAN21, ZKSCAN1, ZNF3, AZGP1, AZGP1P1, CYP3A4, CYP3A43, MIR5692C2, ADCK2,
NDUFB2, NDUFB2-AS1, CLEC2L, KLRG2, FMC1, FMC1-LUC7L2, LUC7L2, LOC100129148, MIR4468, ZC3HAV1L, TMEM213, IFT56, ZC3HAV1, TRIM24, AKR1D1, MAGI2-AS3, SEMA3D, SEMA3A, FGL2, COPS6, GPC2, PVRIG, TRAPPC14, MIR4658, CNPY4,
CASTOR3P, MBLAC1, LAMTOR4, STAG3, GAL3ST4, DENND2A, MLXIPL, TBL2, BCL7B, KIAA1549, SVOPL, MRPS33, PODXL, FKBP6, FZD9, TRIM50, NSUN5, TYW1, PMS2P9, MIR490, RAB19, ST7-AS1, ST7-OT4, ST7-OT3, WNT2,
ASZ1, LUZP6, MTPN, SPDYE3, ANKRD7, TRIM73, TRIM74, STAG3L1, CASTOR2, PRSS37, NUTM2A-AS1, TAF6, CAPZA2, VPS37D, METTL27, ABHD11, CLDN3, BICDL3P, CLDN4, TMEM270, SSBP1, WEE2, DENND11, WEE2-AS1, UBN2,
LIMK1, GTF2IRD1, LAT2, EIF4H, MIR590, OR6B1, ATP6V0A4, LOC100130880, CREB3L2, OR2F1, OR2F2, CCDC146, NCF1C, SEMA3E, OR2A5, AKR1B1, DYNC1I1, STAG3L2, PMS2P5, ST7-AS2, CFTR, FAM180A, CTTNBP2, PMS2P1, EPHB4,
TFR2, MOSPD3, ACTL6B, PCOLCE, POP7, TRIP6, GIGYF1, SLC12A9, MEPCE, UFSP1, SRRT, TSC22D4, PPP1R35, NYAP1, ZCWPW1, GNB2, SPACDR, PILRB, PILRA, EPO, PHKA2-AS1, PHKA2, OR9A4, CLEC5A, TAS2R3,
TAS2R4, TAS2R5, LINC01000, GSAP, STX1A, DNAJC30, MIR4284, ELN, BUD23, AGK, NSUN5P1, HIPK2, FAM131B, ZYX, CASP2, TMEM139, GSTK1, CLCN1, GTF2IRD2B, RCC1L, BAZ1B, TAS2R40, PMS2P3, SPDYE5, POM121C,
TRPV5, KEL, SOFU1, EPHB6, PARP12, OR2A2, OR2A12, OR2A25, OR2A14, OR6W1P, OR6V1, DTX2P1-UPK3BP1-PMS2P11, OR9A2, NAT16, AP1S1, SERPINE1, MIR4653, VGF, FIS1, MOGAT3, PLOD3, CLDN15, ZNHIT1, BPGM, EIF1AX,
SCARNA9L, RPS6KA3, MAP7D2, MIR23C, PDHA1, AKR1B10, AKR1B15, TMEM140, CYREN, CALD1, WDR91, STRA8, STMP1, PTN, SH2B2, MUC12, TRIM56, ACHE, HYAL6P, HYAL4, NDUFA5, LMOD2, ASB15, FLJ40288, TAS2R16,
TAS2R38, LRCH4, PCOLCE-AS1, FBXO24, SAP25, RFC2, AP4M1, UPK3B, APTR, TMEM229A, SPAM1, ADAM22, CDK14, TAS2R41, TAS2R60, EPHA1, WNT16, LOC100289561, PCDH11Y, CAV2, CAV1, TRPV6, TBXAS1, SSC4D, YWHAG,
SLC35B4, CBLL2, YY2, SMPX, MBTPS2, KLHL34, PHEX-AS1, CNKSR2, LOC729609, SUPT20HL2, ZFX, SUPT20HL1, EIF2S3, ZFX-AS1, AGBL3, CXorf58, SAT1, MIR4285, SPDYE6, SLC13A4, FEZF1-AS1, FEZF1, MUC17, MOXD2P, RS1,
CDKL5, WASL, GTF2IRD2, IQUB, NCF1, CLIP2, AGFG2, GTF2I, PTPN12, RSBN1L, BEND2, MYL10, KLHDC10, MIR182, RNA5SP244, MIR183, MIR96, SSMEM1, CPA2, UBE2H, TMEM209, NRF1, KCP, ATP6V1F, LOC100130705,
SMKR1, IRF5, CCDC136, OPN1SW, CALU, GARIN1A, LOC154872, CEP41, MESTIT1, CPA1, MIR335, MEST, CPA5, TSGA13, COPG2, MIR29A, MIR29B1, TES, ARMC10, CCL26, ING3, CPED1, HIP1, TSPAN12, MDH2,
HSPB1, KLF14, ZP3, PHEX, SMS, BCLAF3, ARX, SCARNA23, KLHL15, DDX53, PTCHD1, APOO, PRDX4, NOBOX, RNF133, RNF148, SLC13A1, LOC93432, MIR4651, RHBDD2, SNORA14A, POR, TMEM120A, STYXL1, MIR93,
MIR25, MIR106B, HILPDA, ZC3HC1, CPA4, NAPEPLD, RPL19P12, SMO, TSPAN33, LOC407835, TNPO3, TPI1P2, SCML2, SCML1, ORAI2, PPEF1, PRSS58, ARHGEF34P, OR2A7, PTPRZ1, RBM28, IMPDH1, PRRT4, MGC27345, BRAF,
MAGEB6, LEP, ARF5, GCC1, FSCN3, PAX4, LRRC17, POT1, GPR37, MDFIC, DUS4L, PRKAR2B, HBP1, DGKI, LRRC4, CCL24, SLC26A5, PMPCB, PSMC2, LAMB1, SND1-IT1, RBBP7, TXLNG, DLD, CBLL1,
ZRSR2, CA5B, INE2, SLC26A4-AS1, LINC02903, AASS, STRIP2, PRKRIP1, LOC100630923, DNAJB9, THAP5, GPR85, SMIM30, MCM7, FDPSP2, TMEM168, CACNA2D1, DNAJC2, LSMEM1, MAGEB18, VENTXP1, PPP4R3C, MIR129-1, ZNF800, MIR593,
METTL2B, CCDC71L, PIK3CG, BCAP29, CNOT4, AHCYL2, LINC01004, LHFPL3-AS2, MIR548AX, S100G, AP1S2, CA5BP1, BMX, ST7, LHFPL3-AS1, MOSPD2, GEMIN8, FANCB, LINC01203, RAI2, MIR4768, MIR3666, FLNC, ZNF467, KRABD3,
SSPOP, POLA1, DTX2, FAM9C, GS1-600G8.3, ATXN3L, CADPS2, IFRD1, MAGEB10, DCAF8L1, FBXL13, PNPLA8, CHRM2, EIF3IP1, GPR22, KMT2E-AS1, EFCAB10, RINT1, TAS2R39, LOC728743, RARRES2, REPIN1, LINC00996, ZNF775, LRRC61,
ZBED10P, MIR592, SYAP1, GRPR, ZNF786, ZNF425, ZNF398, PDK3, CLTRN, ACE2, SLC26A4, SSX5, EGFL6, TRAPPC2, RAB9A, CDHR3, NHS, LSM8, ZNF212, ZNF783, ZNF777, ZNF746, ZNF282, LOC349160, GIMAP6,
GIMAP1, GIMAP1-GIMAP5, GIMAP5, GIMAP7, GIMAP8, GIMAP4, GIMAP2, NUP205, MIRLET7F2, MIR98, HUWE1, HSD17B10, RIBC1, SMC1A
